Set: PC(dm18:1(11Z)/dm18:1(9Z))
Species: Homo sapiens
Database: Harmonizome dataset HMDB Metabolites of Enzymes
Link: http://www.hmdb.ca/metabolites/HMDB11301
Set type: metabolite
Association: protein-metabolite associations by manual literature curation
Measurement: association by literature curation

Genes (44):
- ATP10A (ATPase phospholipid transporting 10A (putative))
- ATP10B (ATPase phospholipid transporting 10B (putative))
- ATP10D (ATPase phospholipid transporting 10D (putative))
- ATP11A (ATPase phospholipid transporting 11A)
- ATP11B (ATPase phospholipid transporting 11B (putative))
- ATP11C (ATPase phospholipid transporting 11C (ATP11C blood group))
- ATP8A1 (ATPase phospholipid transporting 8A1)
- ATP8A2 (ATPase phospholipid transporting 8A2)
- ATP8B1 (ATPase phospholipid transporting 8B1)
- ATP8B2 (ATPase phospholipid transporting 8B2)
- ATP8B3 (ATPase phospholipid transporting 8B3)
- ATP8B4 (ATPase phospholipid transporting 8B4 (putative))
- ATP9A (ATPase phospholipid transporting 9A)
- CEPT1 (choline/ethanolamine phosphotransferase 1)
- CHPT1 (choline phosphotransferase 1)
- LCAT (lecithin-cholesterol acyltransferase)
- LPCAT1 (lysophosphatidylcholine acyltransferase 1)
- LPCAT2 (lysophosphatidylcholine acyltransferase 2)
- LPCAT3 (lysophosphatidylcholine acyltransferase 3)
- LRAT (lecithin retinol acyltransferase)
- PCTP (phosphatidylcholine transfer protein)
- PLA2G10 (phospholipase A2 group X)
- PLA2G12A (phospholipase A2 group XIIA)
- PLA2G1B (phospholipase A2 group IB)
- PLA2G2A (phospholipase A2 group IIA)
- PLA2G2C (phospholipase A2 group IIC)
- PLA2G2D (phospholipase A2 group IID)
- PLA2G2E (phospholipase A2 group IIE)
- PLA2G2F (phospholipase A2 group IIF)
- PLA2G3 (phospholipase A2 group III)
- PLA2G4A (phospholipase A2 group IVA)
- PLA2G5 (phospholipase A2 group V)
- PLD1 (phospholipase D1)
- PLD2 (phospholipase D2)
- PLD3 (phospholipase D family member 3)
- PLD4 (phospholipase D family member 4)
- PLSCR1 (phospholipid scramblase 1)
- PLSCR2 (phospholipid scramblase 2)
- PLSCR3 (phospholipid scramblase 3)
- PLSCR4 (phospholipid scramblase 4)
- PLSCR5 (phospholipid scramblase family member 5)
- PLTP (phospholipid transfer protein)
- SGMS1 (sphingomyelin synthase 1)
- SGMS2 (sphingomyelin synthase 2)
